RUNX1T1 (RUNX1 partner transcriptional co-repressor 1)
Homo sapiens, TransmiR v3, literature

Activated microRNAs (1):
- hsa-mir-130a: HEK-293T, Luciferase reporter assay; PMID 29493383

Repressed microRNAs (3):
- hsa-mir-221: PMID 25612891
- hsa-mir-223: feedback loop; PMID 17996649, 25612891
- hsa-mir-564: SKNO-1;HEK-293T, ChIP; PMID 33201243
